Cori cycle
Homo sapiens, Harmonizome dataset WikiPathways Pathways 2024

Link: https://www.wikipathways.org/pathways/WP1946.html
Set type: pathway
Association: protein-pathway associations from curated pathways
Measurement: association by literature curation

Genes (17):
- ALDOA (aldolase, fructose-bisphosphate A)
- G6PD (glucose-6-phosphate dehydrogenase)
- GAPDH (glyceraldehyde-3-phosphate dehydrogenase)
- GPI (glucose-6-phosphate isomerase)
- GPT (glutamic--pyruvic transaminase)
- HK1 (hexokinase 1)
- INS (insulin)
- LDHA (lactate dehydrogenase A)
- PFKP (phosphofructokinase, platelet)
- PGAM1 (phosphoglycerate mutase 1)
- PGK1 (phosphoglycerate kinase 1)
- PGK2 (phosphoglycerate kinase 2)
- SLC2A1 (solute carrier family 2 member 1)
- SLC2A2 (solute carrier family 2 member 2)
- SLC2A4 (solute carrier family 2 member 4)
- TALDO1 (transaldolase 1)
- TPI1 (triosephosphate isomerase 1)
